Organism: Homo sapiens
Source: Comparative Toxicogenomics Database

Marker or mechanism genes (4):
- DNMT1 (DNA methyltransferase 1): PMID 27292127
- DNMT3A (DNA methyltransferase 3 alpha): PMID 27292127
- FLT4 (fms related receptor tyrosine kinase 4): PMID 25239121
- VEGFA (vascular endothelial growth factor A): PMID 25239121

Disease: Clear-cell metastatic renal cell carcinoma
Identifier: MESH:C538445
